Disease: congenital hypomyelinating neuropathy 1
Species: Danio rerio
Database: Alliance of Genome Resources disease annotations
Description: A congenital hypomyelinating neuropathy that has material basis in homozygous or heterozygous mutation in the EGR2 gene on chromosome 10q21.
Identifier: DOID:0110195
Synonyms: Charcot-Marie-Tooth disease, demyelinating, type 4E; Charcot-Marie-Tooth disease type 4E; Charcot-Marie-Tooth Neuropathy, Type 4e; CHN1; CMT4E; Hypomyelination, severe congenital
Parent terms: is a Charcot-Marie-Tooth disease type 4; is a autosomal dominant disease; is a autosomal recessive disease; is a congenital hypomyelinating neuropathy
Evidence codes: IEA electronic annotation

Associated genes (2):
- egr2a (early growth response 2a): implicated via orthology, IEA based on EGR2 (Hsa), Egr2 (Mmu)
- egr2b (early growth response 2b): implicated via orthology, IEA based on EGR2 (Hsa), Egr2 (Mmu)
